mmu-miR-544-3p
Mus musculus, DIANA-TarBase v9

Targets supported by HITS-CLIP (7):
Pcgf3 Lyn Rdx Zfp831 Smc4 Zeb1 Hspa5
